endosomal transport (GO:0016197)
Mus musculus, miEAA, GO Annotations indirect mature

microRNAs (127):
mmu-let-7b-5p, mmu-miR-1187, mmu-miR-1188-5p, mmu-miR-1194, mmu-miR-1195, mmu-miR-1198-5p, mmu-miR-1199-5p, mmu-miR-1224-5p, mmu-miR-124-3p, mmu-miR-125b-5p, mmu-miR-130a-3p, mmu-miR-130b-3p, mmu-miR-133a-3p, mmu-miR-136-5p, mmu-miR-144-3p, mmu-miR-148a-3p, mmu-miR-148b-3p, mmu-miR-149-5p, mmu-miR-152-3p, mmu-miR-154-5p, mmu-miR-17-5p, mmu-miR-181a-5p, mmu-miR-184-3p, mmu-miR-1892, mmu-miR-1894-5p,
mmu-miR-1896, mmu-miR-1906, mmu-miR-190a-5p, mmu-miR-1943-5p, mmu-miR-1958, mmu-miR-1968-5p, mmu-miR-19a-3p, mmu-miR-19b-3p, mmu-miR-1a-3p, mmu-miR-1b-5p, mmu-miR-223-3p, mmu-miR-24-3p, mmu-miR-26a-5p, mmu-miR-297a-5p, mmu-miR-297b-3p, mmu-miR-297b-5p, mmu-miR-297c-5p, mmu-miR-29a-3p, mmu-miR-29b-3p, mmu-miR-29c-3p, mmu-miR-301a-3p, mmu-miR-301b-3p, mmu-miR-3064-5p, mmu-miR-3065-5p, mmu-miR-3071-5p,
mmu-miR-3082-5p, mmu-miR-3085-3p, mmu-miR-3087-3p, mmu-miR-3089-5p, mmu-miR-3093-5p, mmu-miR-3097-3p, mmu-miR-30e-5p, mmu-miR-3102-3p, mmu-miR-3102-5p, mmu-miR-3106-5p, mmu-miR-3113-5p, mmu-miR-324-3p, mmu-miR-329-3p, mmu-miR-33-3p, mmu-miR-33-5p, mmu-miR-330-5p, mmu-miR-340-5p, mmu-miR-344d-3p, mmu-miR-344e-3p, mmu-miR-3470a, mmu-miR-3470b, mmu-miR-3473c, mmu-miR-3473d, mmu-miR-34b-5p, mmu-miR-362-3p,
mmu-miR-362-5p, mmu-miR-377-3p, mmu-miR-3962, mmu-miR-410-3p, mmu-miR-425-5p, mmu-miR-466a-3p, mmu-miR-466a-5p, mmu-miR-466b-3p, mmu-miR-466c-3p, mmu-miR-466d-3p, mmu-miR-466d-5p, mmu-miR-466e-3p, mmu-miR-466e-5p, mmu-miR-466g, mmu-miR-466i-3p, mmu-miR-466i-5p, mmu-miR-466k, mmu-miR-466l-5p, mmu-miR-466m-3p, mmu-miR-466n-5p, mmu-miR-466o-3p, mmu-miR-466p-3p, mmu-miR-466p-5p, mmu-miR-467g, mmu-miR-494-3p,
mmu-miR-503-5p, mmu-miR-509-5p, mmu-miR-5098, mmu-miR-5101, mmu-miR-511-3p, mmu-miR-5110, mmu-miR-5118, mmu-miR-5119, mmu-miR-5120, mmu-miR-5125, mmu-miR-541-5p, mmu-miR-544-5p, mmu-miR-546, mmu-miR-590-3p, mmu-miR-667-3p, mmu-miR-669f-3p, mmu-miR-674-5p, mmu-miR-698-3p, mmu-miR-717, mmu-miR-721, mmu-miR-743a-3p, mmu-miR-743b-3p, mmu-miR-758-3p, mmu-miR-7b-5p, mmu-miR-872-5p,
mmu-miR-883a-5p, mmu-miR-9-5p
